phosphatidylinositol-4-phosphate binding
Mus musculus, Gene Ontology annotations

Binding to phosphatidylinositol-4-phosphate, a derivative of phosphatidylinositol in which the inositol ring is phosphorylated at the 4' position.

Identifier: GO:0070273
Parent terms: is a anion binding; is a phosphatidylinositol phosphate binding
Aspect: molecular function
Evidence codes: IBA biological aspect of ancestor; IDA direct assay; IEA electronic annotation; IMP mutant phenotype; ISO sequence orthology; ISS sequence or structural similarity

Genes annotated directly (20):
- Cert1 (ceramide transporter 1): enables, ISO
- Golph3 (golgi phosphoprotein 3): enables, IEA; ISS; IBA; ISO
- Golph3l (golgi phosphoprotein 3-like): enables, IEA; ISS; IBA; ISO
- Gsdmd (gasdermin D): enables, IDA PMID:27383986; IBA; ISO
- Mbl1 (mannose-binding lectin (protein A) 1): enables, ISO
- Mbl2 (mannose-binding lectin (protein C) 2): enables, ISO; IEA
- Nlrp3 (NLR family, pyrin domain containing 3): enables, IDA PMID:30487600; IEA; ISO
- Pla2g4e (phospholipase A2, group IVE): enables, IDA PMID:24413173
- Plekha5 (pleckstrin homology domain containing A5): enables, IDA PMID:22037487; IBA
- Plekha8 (pleckstrin homology domain containing A8): enables, IDA (occurs in trans-Golgi network) PMID:23913272; ISS; IEA; ISO
- Rs1 (retinoschisis (X-linked, juvenile) 1 (human)): enables, IDA PMID:17325137
- Rubcnl (RUN and cysteine rich domain containing beclin 1 interacting protein like): enables, ISS; ISO
- Sap30l (SAP30-like): enables, ISS; ISO
- Sestd1 (SEC14 and spectrin domains 1): enables, IBA; IEA; ISO
- Sh3pxd2a (SH3 and PX domains 2A): enables, IMP PMID:12615925; IEA
- Sh3pxd2b (SH3 and PX domains 2B): enables, IDA PMID:18959745; IEA
- Snx24 (sorting nexing 24): enables, IDA PMID:19576982
- Snx3 (sorting nexin 3): enables, IDA PMID:19576982
- Snx5 (sorting nexin 5): enables, ISO; IEA
- Washc2 (WASH complex subunit 2): enables, ISO

Genes annotated directly: enables, ISS; IEA; ISO (7):
- Dab2ip (disabled 2 interacting protein)
- Jph2 (junctophilin 2)
- Obscn (obscurin, cytoskeletal calmodulin and titin-interacting RhoGEF)
- Osbp (oxysterol binding protein)
- Osbpl5 (oxysterol binding protein-like 5)
- Osbpl8 (oxysterol binding protein-like 8)
- Pla2g4a (phospholipase A2, group IVA (cytosolic, calcium-dependent))

Genes annotated directly: enables, IEA; ISO (5):
Plekha3 Arfip2 Lancl2 Plekhf1 Arfip1

Genes annotated directly: enables, IBA (7):
Gsdma, Gsdma2, Gsdma3, Gsdmc, Gsdmc2, Gsdmc3, Gsdmc4
